positive regulation of hepatic stellate cell migration
Mus musculus, Gene Ontology annotations

Any process that increases the frequency, rate or extent of hepatic stellate cell migration.

Identifier: GO:0061870
Parent terms: is a positive regulation of fibroblast migration; is a regulation of hepatic stellate cell migration
Regulates: positively regulates hepatic stellate cell migration
Aspect: biological process
Evidence codes: IEA electronic annotation; ISO sequence orthology

Genes annotated directly (3):
- Acta2 (actin alpha 2, smooth muscle, aorta): involved in, ISO; IEA
- Akap12 (A kinase anchor protein 12): involved in, ISO
- Mrtfa (myocardin related transcription factor A): involved in, ISO
